# cellular response to lipoprotein particle stimulus

Organism: Canis lupus familiaris
Source: Gene Ontology annotations
Aspect: biological process
Evidence codes: IEA electronic annotation

Any process that results in a change in state or activity of a cell (in terms of movement, secretion, enzyme production, gene expression, etc.) as a result of a lipoprotein particle stimulus.

Genes annotated directly: involved in, IEA (4):
- APOA1 (apolipoprotein A1)
- APOE (apolipoprotein E)
- APOB (apolipoprotein B)
- APOA2 (apolipoprotein A2)

Further genes annotated to more specific terms (13):
- ABCG4 (ATP binding cassette subfamily G member 4)
- ADTRP (androgen dependent TFPI regulating protein)
- CD36 (CD36 molecule)
- CD9 (CD9 molecule)
- CDH13 (cadherin 13)
- FCER1G (Fc epsilon receptor Ig)
- ITGB1 (integrin subunit beta 1)
- MIA3 (MIA SH3 domain ER export factor 3)
- MYD88 (MYD88 innate immune signal transduction adaptor)
- SOCS5 (suppressor of cytokine signaling 5)
- SYK (spleen associated tyrosine kinase)
- TGFB1 (transforming growth factor beta 1)
- TLR4 (toll like receptor 4)

Identifier: GO:0071402
Parent terms: is a cellular response to stimulus
Child terms with annotated genes: lipoprotein particle mediated signaling (2); cellular response to high density lipoprotein particle stimulus (1); cellular response to low-density lipoprotein particle stimulus (12)
